Organism: Homo sapiens
Source: miEAA, miRTarBase mature

microRNAs (2):
- hsa-miR-26a-5p
- hsa-miR-335-5p

microRNA set: CNTD2
